Disease: X-linked properdin deficiency
Species: Xenopus tropicalis
Database: Alliance of Genome Resources disease annotations
Description: A complement deficiency characterized by decreased plasma levels of complement factor properdin and increased susceptibility to Neisseria species infections that has material basis in homozygous or hemizygous mutation in PFC on chromosome Xp11.23.
Identifier: DOID:0111768
Synonyms: CFPD; CFP-RELATED CONDITION; complement factor properdin deficiency; PFD; properdin deficiency, type 1; Properdin Deficiency, Type I
Parent terms: is a X-linked recessive disease; is a complement deficiency
Evidence codes: IEA electronic annotation

Associated genes (1):
- cfp (complement factor properdin): implicated via orthology, IEA based on CFP (Hsa)
